leukocyte adhesion deficiency
Rattus norvegicus, Alliance of Genome Resources disease annotations

A combined T cell and B cell immunodeficiency that is characterized by defects affecting how white blood cells respond and travel to the site of a wound or infection affecting the immune system.

Identifier: DOID:6612
Synonyms: congenital leukocyte adherence deficiency; Leukocyte-Adhesion Deficiency Syndrome; Leukocyte-Adhesion Deficiency Syndromes
Parent terms: is a autosomal recessive disease; is a combined T cell and B cell immunodeficiency; is a leukocyte disease
Child terms with annotated genes: leukocyte adhesion deficiency 1 (2); leukocyte adhesion deficiency 3 (2)
Evidence codes: IEA electronic annotation

Associated genes (1):
- Itgb2 (integrin subunit beta 2): implicated via orthology, IEA based on ITGB2 (Hsa)

Further genes annotated to more specific terms (2):
Rasgrp2 Fermt3
